positive regulation of protein import into nucleus
Candidozyma auris, Gene Ontology annotations

Any process that activates or increases the frequency, rate or extent of movement of proteins from the cytoplasm into the nucleus.

Identifier: GO:0042307
Synonyms: positive regulation of protein import into cell nucleus; positive regulation of protein transport from cytoplasm to nucleus; positive regulation of protein-nucleus import; up regulation of protein import into nucleus; up-regulation of protein import into nucleus; upregulation of protein import into nucleus
Parent terms: is a regulation of protein import into nucleus; is a positive regulation of nucleocytoplasmic transport; is a positive regulation of intracellular protein transport; is a positive regulation of protein localization to nucleus
Regulates: positively regulates protein import into nucleus
Aspect: biological process
Evidence codes: IEA electronic annotation

Genes annotated directly (3):
- B9J08_002497: acts upstream of or within, IEA
- B9J08_004369: acts upstream of or within, IEA
- RAS1 (Ras family GTPase RAS1): acts upstream of or within, IEA
